Gene set: GH3_cell
Species: Homo sapiens
Database: Enrichr library Jensen TISSUES
Set type: genes or proteins expressed in a tissue or cell type
Resource: http://tissues.jensenlab.org/

Genes (21):
AIP, CALM2, CCKBR, EGF, ESR1, GHRH, GNRH1, GNRHR, IGF1, PCSK2, POU1F1, PRL, S100G, SST, SSTR2, THRA, TRHR, TSHB, TXNRD2, VIP, XK
